# regulation of androgen receptor signaling pathway (GO:0060765)

Organism: Mus musculus
Source: miEAA, GO Annotations indirect mature

microRNAs (22):
mmu-miR-1192 mmu-miR-132-3p mmu-miR-136-5p mmu-miR-155-5p mmu-miR-15a-5p mmu-miR-17-5p mmu-miR-194-5p mmu-miR-20a-5p mmu-miR-223-3p mmu-miR-26a-5p mmu-miR-3065-5p mmu-miR-344d-3p mmu-miR-344e-3p mmu-miR-410-3p mmu-miR-495-3p mmu-miR-541-5p mmu-miR-590-3p mmu-miR-592-5p mmu-miR-669d-5p mmu-miR-669h-3p mmu-miR-669k-3p mmu-miR-669n
